Organism: Rattus norvegicus
Source: Reactome, Enrichment Map gene sets
Note: members projected from human orthologs

Genes (68):
Actb Actg1 Actr2 Actr3 Aph1a Arhgef28 Arhgef7 Arpc1a Arpc1b Arpc2 Arpc3 Arpc4 Arpc5 Cdc42 Efna1 Efna2 Efna3 Efna4 Efna5 Efnb1 Efnb2 Efnb3 Epha1 Epha10 Epha2
Epha3 Epha4 Epha5 Epha6 Epha7 Ephb1 Ephb2 Ephb3 Ephb4 Ephb6 Fyn Git1 Grin1 Grin2b Hras Itsn1 Kalrn Lyn Mmp2 Mmp9 Myl12a Nck2 Ncstn Ngef Pak1
Pak2 Pak3 Psen1 Psen2 Psenen Ptk2 Rac1 Rasa1 Rhoa Rock1 Rock2 Sdc2 Sdcbp Src Tiam1 Vav2 Vav3 Yes1

Pathway: EPH-Ephrin signaling
Identifier: R-RNO-2682334.1
